Organism: Homo sapiens
Source: Harmonizome dataset Reactome Pathways 2024
Set type: pathway
Association: protein-pathway associations from curated pathways
Measurement: association by literature curation

Genes (11):
ADA ADK ITPA NME1 NME2 NT5C2 PNP SLC28A2 SLC28A3 SLC29A1 SLC29A3

Gene set: Ribavirin ADME
Link: https://reactome.org/PathwayBrowser/#/R-HSA-9755088
